E
Caenorhabditis briggsae, WormBase anatomy annotations

Embryonic founder cell

Identifier: WBbt:0004804
Parent terms: is a E lineage cell; is a embryonic cell

Genes expressed here (1):
- Cbr-pop-1 (Protein CBR-POP-1): WBPaper00032323
